Organism: Homo sapiens
Source: Rat Genome Database disease ontology annotations
Evidence codes: EXP inferred from experiment; IAGP association of genotype and phenotype

Genes annotated directly (1):
- SRPX2 (sushi repeat containing protein X-linked 2): EXP from CTD; IAGP from ClinVar; IAGP from OMIM; 5 more

Disease: ROLANDIC EPILEPSY, INTELLECTUAL DISABILITY, AND SPEECH DYSPRAXIA, X-LINKED
Identifier: DOID:9008407
Synonyms: RESDX; Rolandic Epilepsy, Mental Retardation, and Speech Dyspraxia, X-Linked; SRPX2-RELATED CONDITION; X-linked Rolandic epilepsy, impaired intellectual development, and speech dyspraxia; X-linked Rolandic epilepsy with mental retardation and speech dyspraxia
Parent terms: is a X-linked monogenic disease; is a apraxia; is a intellectual disability; is a benign epilepsy with centrotemporal spikes; is a speech disorder
